Organism: Danio rerio
Source: Gene Ontology annotations
Aspect: biological process
Evidence codes: IMP mutant phenotype

Genes annotated directly (5):
- dctn1a (dynactin subunit 1a): acts upstream of or within, IMP PMID:40136228
- gdnfa (glial cell derived neurotrophic factor a): acts upstream of or within, IMP PMID:32583440
- scamp5a (secretory carrier membrane protein 5a): acts upstream of or within, IMP PMID:41186735
- slc18a2 (solute carrier family 18 member 2): acts upstream of or within, IMP PMID:34986152
- syn3 (synapsin III): acts upstream of or within, IMP PMID:36497160

Further genes annotated to more specific terms (1):
- per1b (period circadian clock 1b)

GO term: regulation of dopaminergic neuron differentiation
Any process that modulates the frequency, rate or extent of dopaminergic neuron differentiation.
Identifier: GO:1904338
Parent terms: is a regulation of neuron differentiation
Regulates: regulates dopaminergic neuron differentiation
Child terms with annotated genes: positive regulation of dopaminergic neuron differentiation (1)
